microRNA set: non-motile cilium (GO:0097730)
Species: Homo sapiens
Database: miEAA, GO Annotations indirect mature

microRNAs (319):
hsa-miR-1-3p, hsa-miR-103b, hsa-miR-106a-5p, hsa-miR-106b-5p, hsa-miR-10a-5p, hsa-miR-1184, hsa-miR-1206, hsa-miR-122-5p, hsa-miR-1224-3p, hsa-miR-124-3p, hsa-miR-1245a, hsa-miR-125a-3p, hsa-miR-126-5p, hsa-miR-1260a, hsa-miR-1260b, hsa-miR-1266-3p, hsa-miR-127-3p, hsa-miR-127-5p, hsa-miR-1277-5p, hsa-miR-128-1-5p, hsa-miR-128-2-5p, hsa-miR-1283, hsa-miR-129-5p, hsa-miR-1303, hsa-miR-1304-3p,
hsa-miR-132-3p, hsa-miR-1321, hsa-miR-135a-3p, hsa-miR-138-2-3p, hsa-miR-140-5p, hsa-miR-141-3p, hsa-miR-142-5p, hsa-miR-143-5p, hsa-miR-146a-3p, hsa-miR-146b-3p, hsa-miR-148b-3p, hsa-miR-150-5p, hsa-miR-155-5p, hsa-miR-15a-5p, hsa-miR-15b-5p, hsa-miR-16-5p, hsa-miR-17-5p, hsa-miR-181a-5p, hsa-miR-181b-5p, hsa-miR-181c-5p, hsa-miR-181d-5p, hsa-miR-186-5p, hsa-miR-18a-5p, hsa-miR-18b-5p, hsa-miR-1914-3p,
hsa-miR-1915-3p, hsa-miR-192-5p, hsa-miR-193a-3p, hsa-miR-195-5p, hsa-miR-197-3p, hsa-miR-200a-3p, hsa-miR-200b-3p, hsa-miR-200c-3p, hsa-miR-203b-5p, hsa-miR-20a-5p, hsa-miR-20b-5p, hsa-miR-21-5p, hsa-miR-215-5p, hsa-miR-216b-3p, hsa-miR-218-5p, hsa-miR-223-3p, hsa-miR-223-5p, hsa-miR-2276-5p, hsa-miR-23a-3p, hsa-miR-26b-5p, hsa-miR-296-3p, hsa-miR-301a-5p, hsa-miR-301b-5p, hsa-miR-30a-5p, hsa-miR-3135b,
hsa-miR-3143, hsa-miR-3144-5p, hsa-miR-3149, hsa-miR-3155a, hsa-miR-3155b, hsa-miR-3159, hsa-miR-3162-5p, hsa-miR-3163, hsa-miR-3173-5p, hsa-miR-3176, hsa-miR-3183, hsa-miR-3184-5p, hsa-miR-3191-3p, hsa-miR-3194-5p, hsa-miR-328-5p, hsa-miR-331-5p, hsa-miR-335-5p, hsa-miR-33a-5p, hsa-miR-340-5p, hsa-miR-34a-5p, hsa-miR-3609, hsa-miR-3614-5p, hsa-miR-3617-5p, hsa-miR-3618, hsa-miR-3622b-5p,
hsa-miR-3652, hsa-miR-3667-3p, hsa-miR-3677-3p, hsa-miR-369-3p, hsa-miR-373-3p, hsa-miR-374a-5p, hsa-miR-374b-5p, hsa-miR-376c-3p, hsa-miR-377-3p, hsa-miR-382-5p, hsa-miR-3918, hsa-miR-3921, hsa-miR-3922-3p, hsa-miR-3926, hsa-miR-3978, hsa-miR-421, hsa-miR-423-5p, hsa-miR-4262, hsa-miR-4287, hsa-miR-429, hsa-miR-4292, hsa-miR-4308, hsa-miR-432-5p, hsa-miR-4418, hsa-miR-4427,
hsa-miR-4430, hsa-miR-4433a-3p, hsa-miR-4433b-3p, hsa-miR-4438, hsa-miR-4460, hsa-miR-4464, hsa-miR-4469, hsa-miR-4493, hsa-miR-4502, hsa-miR-4517, hsa-miR-4524a-3p, hsa-miR-4535, hsa-miR-455-5p, hsa-miR-4652-5p, hsa-miR-4653-5p, hsa-miR-4655-3p, hsa-miR-4678, hsa-miR-4680-3p, hsa-miR-4685-3p, hsa-miR-4685-5p, hsa-miR-4690-3p, hsa-miR-4691-5p, hsa-miR-4700-3p, hsa-miR-4704-5p, hsa-miR-4710,
hsa-miR-4714-3p, hsa-miR-4716-5p, hsa-miR-4717-3p, hsa-miR-4720-3p, hsa-miR-4723-3p, hsa-miR-4726-3p, hsa-miR-4727-3p, hsa-miR-4735-3p, hsa-miR-4739, hsa-miR-4742-3p, hsa-miR-4748, hsa-miR-4753-5p, hsa-miR-4756-5p, hsa-miR-4761-3p, hsa-miR-4761-5p, hsa-miR-4768-3p, hsa-miR-4776-5p, hsa-miR-4780, hsa-miR-4795-3p, hsa-miR-4796-3p, hsa-miR-4802-3p, hsa-miR-4804-3p, hsa-miR-484, hsa-miR-486-5p, hsa-miR-491-5p,
hsa-miR-5000-5p, hsa-miR-504-3p, hsa-miR-504-5p, hsa-miR-509-3-5p, hsa-miR-509-5p, hsa-miR-511-3p, hsa-miR-5187-3p, hsa-miR-5194, hsa-miR-519a-3p, hsa-miR-519b-3p, hsa-miR-519c-3p, hsa-miR-519d-3p, hsa-miR-526b-3p, hsa-miR-532-3p, hsa-miR-543, hsa-miR-548a-5p, hsa-miR-548ab, hsa-miR-548ad-5p, hsa-miR-548ae-5p, hsa-miR-548ah-5p, hsa-miR-548ak, hsa-miR-548am-5p, hsa-miR-548ao-5p, hsa-miR-548ap-5p, hsa-miR-548aq-5p,
hsa-miR-548ar-5p, hsa-miR-548as-5p, hsa-miR-548at-5p, hsa-miR-548au-5p, hsa-miR-548av-5p, hsa-miR-548ax, hsa-miR-548ay-5p, hsa-miR-548b-5p, hsa-miR-548bb-5p, hsa-miR-548c-3p, hsa-miR-548c-5p, hsa-miR-548d-5p, hsa-miR-548h-5p, hsa-miR-548i, hsa-miR-548j-5p, hsa-miR-548k, hsa-miR-548o-5p, hsa-miR-548w, hsa-miR-548y, hsa-miR-5581-3p, hsa-miR-5585-5p, hsa-miR-5587-5p, hsa-miR-559, hsa-miR-5590-3p, hsa-miR-561-3p,
hsa-miR-568, hsa-miR-5685, hsa-miR-5692a, hsa-miR-5692b, hsa-miR-5692c, hsa-miR-5693, hsa-miR-5698, hsa-miR-587, hsa-miR-603, hsa-miR-605-5p, hsa-miR-615-3p, hsa-miR-619-5p, hsa-miR-623, hsa-miR-636, hsa-miR-641, hsa-miR-642a-5p, hsa-miR-6499-3p, hsa-miR-6500-3p, hsa-miR-6504-3p, hsa-miR-6512-3p, hsa-miR-6513-3p, hsa-miR-6516-3p, hsa-miR-652-3p, hsa-miR-656-3p, hsa-miR-656-5p,
hsa-miR-665, hsa-miR-670-5p, hsa-miR-6718-5p, hsa-miR-6720-5p, hsa-miR-6734-3p, hsa-miR-6734-5p, hsa-miR-6738-5p, hsa-miR-6749-3p, hsa-miR-6749-5p, hsa-miR-6756-3p, hsa-miR-6760-5p, hsa-miR-6762-5p, hsa-miR-6764-5p, hsa-miR-6765-3p, hsa-miR-6769b-3p, hsa-miR-6778-3p, hsa-miR-6780b-3p, hsa-miR-6781-5p, hsa-miR-6791-5p, hsa-miR-6792-3p, hsa-miR-6795-3p, hsa-miR-6798-5p, hsa-miR-6799-3p, hsa-miR-6804-5p, hsa-miR-6807-5p,
hsa-miR-6810-5p, hsa-miR-6814-5p, hsa-miR-6817-3p, hsa-miR-6826-3p, hsa-miR-6837-5p, hsa-miR-6840-3p, hsa-miR-6842-3p, hsa-miR-6845-5p, hsa-miR-6847-3p, hsa-miR-6849-3p, hsa-miR-6854-5p, hsa-miR-6858-3p, hsa-miR-6873-3p, hsa-miR-6878-5p, hsa-miR-6882-3p, hsa-miR-6885-5p, hsa-miR-6887-3p, hsa-miR-6890-3p, hsa-miR-6892-3p, hsa-miR-7-5p, hsa-miR-711, hsa-miR-7110-3p, hsa-miR-7151-3p, hsa-miR-7153-3p, hsa-miR-7156-3p,
hsa-miR-744-5p, hsa-miR-766-3p, hsa-miR-7705, hsa-miR-7849-3p, hsa-miR-7976, hsa-miR-8054, hsa-miR-8055, hsa-miR-8063, hsa-miR-8068, hsa-miR-8079, hsa-miR-8485, hsa-miR-874-3p, hsa-miR-875-3p, hsa-miR-877-3p, hsa-miR-889-5p, hsa-miR-9-5p, hsa-miR-92a-3p, hsa-miR-93-5p, hsa-miR-944
